Compound: IC261
Species: Homo sapiens
Database: DGIdb

Targets (9):
- APH1A (aph-1A gamma-secretase subunit): DTC
- APH1B (aph-1B gamma-secretase subunit): DTC
- CSNK1A1 (casein kinase 1 alpha 1): inhibitor; GuideToPharmacology
- CSNK1D (casein kinase 1 delta): inhibitor; DTC, GuideToPharmacology
- CSNK1E (casein kinase 1 epsilon): inhibitor; GuideToPharmacology
- NCSTN (nicastrin): DTC
- PSEN1 (presenilin 1): DTC
- PSEN2 (presenilin 2): DTC
- PSENEN (presenilin enhancer, gamma-secretase subunit): DTC
